Organism: Homo sapiens
Source: Orphanet rare diseases and associated genes

Associated genes (1):
- CDK10 (cyclin dependent kinase 10): disease-causing germline mutation(s), PMID:28886341

Disease: Developmental delay-cervical spine anomalies-facial dysmorphism-intellectual disability syndrome
Identifier: ORPHA:720326
Parent terms: is a Dysostosis with predominant vertebral and costal involvement; is a Multiple congenital anomalies/dysmorphic syndrome-intellectual disability; is a Genetic multiple congenital anomalies/dysmorphic syndrome-intellectual disability
